Gene set: PMC2258187-gb-2007-8-11-r247-S1.xls-Terao 2006-HUMAN ORTHOLOG OF RAT CORTEX RS DOWN GENE
Species: Homo sapiens
Database: Enrichr library Rummagene signatures
Study: PMC2258187
Set type: gene sets mined from supplementary tables of open-access papers
Resource: https://rummagene.com/

Labelled down (21):
GRK3 CNTN3 RAB1B STX5 CHRM3 SMN1 COQ8A MAP1B KIT ADRB3 RAB1C GRK2 EGR1 HES1 KCND2 ADRA2A SMN2 GRIK4 CTSK TAC1 GRK1
